microRNA set: UUAUUGA
Species: Mus musculus
Database: miEAA, miRBase Seed family mature

microRNAs (1):
mmu-miR-325-3p
